# PMC4911278 F5

Organism: Homo sapiens
Source: Enrichr library PFOCR Pathways 2023
Set type: genes read from a pathway figure of a published paper
Resource: https://pfocr.wikipathways.org/

Genes (16):
TSC1, PCK2, PDK4, PGLS, ALDOB, MTOR, PKLR, HIF1A, G6PC1, G6PDX, RHEB, G6PD, TSC2, PTEN, HK3, DLD

Study: PMC4911278
